# MP_ABSENT_COCHLEA

Organism: Mus musculus
Source: MSigDB 2026.2.Mm, Mammalian Phenotype Ontology

absence or agenesis of the spiral-shaped bony canal in the inner ear containing the hair cells that transduce sound

Members (6):
Six1, Foxi1, Hoxa1, Pax2, Eya1, Tbx1

Exact source: MP:0003147
